Auranofin
Homo sapiens, Probes & Drugs

Targets (6):
- ESRRA (estrogen related receptor alpha): modulator
- IKBKB (inhibitor of nuclear factor kappa B kinase subunit beta): inhibitor
- TRPA1 (transient receptor potential cation channel subfamily A member 1): activator; biochemical pActivity 6.0
- PRDX5 (peroxiredoxin 5): inhibitor
- ESRRB (estrogen related receptor beta): modulator
- ESRRG (estrogen related receptor gamma): modulator
